# A430078G23Rik

Organism: Mus musculus
Source: miEAA, miRTarBase mature

microRNAs (4):
mmu-miR-1930-5p mmu-miR-329-3p mmu-miR-362-3p mmu-miR-466i-3p
